Mitochondrial Dysfunction in Alzheimer's Disease
Homo sapiens, Enrichr library Elsevier Pathway Collection

Set type: genes taking part in a curated pathway
Resource: http://www.transgene.ru/disease-pathways/

Genes (26):
- ACAT1 (acetyl-CoA acetyltransferase 1)
- APP (amyloid beta precursor protein)
- BAD (BCL2 associated agonist of cell death)
- BAG1 (BAG cochaperone 1)
- BAX (BCL2 associated X, apoptosis regulator)
- BCL2 (BCL2 apoptosis regulator)
- CASP3 (caspase 3)
- CAT (catalase)
- COMT (catechol-O-methyltransferase)
- CYCS (cytochrome c, somatic)
- CYP11A1 (cytochrome P450 family 11 subfamily A member 1)
- CYP1B1 (cytochrome P450 family 1 subfamily B member 1)
- DNM1 (dynamin 1)
- DNM1L (dynamin 1L)
- FIS1 (fission, mitochondrial 1)
- G6PD (glucose-6-phosphate dehydrogenase)
- HSD17B10 (hydroxysteroid 17-beta dehydrogenase 10)
- HSPA1A (heat shock protein family A (Hsp70) member 1A)
- MCU (mitochondrial calcium uniporter)
- MICU1 (mitochondrial calcium uptake 1)
- OGDH (oxoglutarate dehydrogenase)
- OPA1 (OPA1 mitochondrial dynamin like GTPase)
- SLC8B1 (solute carrier family 8 member B1)
- SOD1 (superoxide dismutase 1)
- SOD2 (superoxide dismutase 2)
- TSPO (translocator protein)
